L-amino acid transport (GO:0015807)
Homo sapiens, miEAA, GO Annotations indirect mature

microRNAs (77):
- hsa-miR-551b-5p
- hsa-miR-6876-5p
- hsa-miR-3620-5p
- hsa-miR-4675
- hsa-miR-3678-3p
- hsa-miR-181a-5p
- hsa-miR-4784
- hsa-miR-328-3p
- hsa-miR-4717-3p
- hsa-miR-4283
- hsa-miR-5693
- hsa-miR-4537
- hsa-miR-124-3p
- hsa-miR-657
- hsa-miR-24-3p
- hsa-miR-375-3p
- hsa-miR-4435
- hsa-miR-5680
- hsa-miR-3148
- hsa-miR-3677-5p
- hsa-miR-32-5p
- hsa-miR-541-3p
- hsa-miR-3194-5p
- hsa-miR-6079
- hsa-miR-652-3p
- hsa-miR-92b-3p
- hsa-miR-3919
- hsa-miR-1260b
- hsa-miR-6829-5p
- hsa-miR-3668
- hsa-miR-4802-3p
- hsa-miR-6739-3p
- hsa-miR-181c-5p
- hsa-miR-3978
- hsa-miR-181d-5p
- hsa-miR-4689
- hsa-miR-6766-5p
- hsa-miR-5001-5p
- hsa-miR-181b-5p
- hsa-miR-651-3p
- hsa-miR-26b-5p
- hsa-miR-3665
- hsa-miR-4656
- hsa-miR-4476
- hsa-miR-1587
- hsa-miR-3150b-3p
- hsa-miR-6828-5p
- hsa-miR-155-5p
- hsa-miR-4489
- hsa-miR-2467-3p
- hsa-miR-3158-5p
- hsa-miR-1205
- hsa-miR-671-5p
- hsa-miR-6858-5p
- hsa-miR-4741
- hsa-miR-762
- hsa-miR-7852-3p
- hsa-miR-4694-3p
- hsa-miR-654-5p
- hsa-miR-5589-3p
- hsa-miR-3688-3p
- hsa-miR-4756-3p
- hsa-miR-4786-3p
- hsa-miR-122-5p
- hsa-miR-26a-5p
- hsa-miR-125b-5p
- hsa-miR-6756-5p
- hsa-miR-4498
- hsa-miR-1251-3p
- hsa-miR-16-5p
- hsa-miR-92a-3p
- hsa-miR-4731-5p
- hsa-miR-4492
- hsa-miR-3916
- hsa-miR-6804-5p
- hsa-miR-185-3p
- hsa-miR-191-5p
